Organism: Gallus gallus
Source: Gene Ontology annotations
Aspect: biological process
Evidence codes: IEA electronic annotation

Genes annotated directly: involved in, IEA (4):
- DTX3L (deltex E3 ubiquitin ligase 3L)
- ITCH (itchy E3 ubiquitin protein ligase)
- LAPTM5 (lysosomal protein transmembrane 5)
- PTPN1 (protein tyrosine phosphatase non-receptor type 1)

Further genes annotated to more specific terms (1):
- PCSK9 (proprotein convertase subtilisin/kexin type 9)

GO term: positive regulation of receptor catabolic process
Any process that activates or increases the frequency, rate or extent of receptor catabolic process.
Identifier: GO:2000646
Synonyms: positive regulation of receptor breakdown; positive regulation of receptor catabolism; positive regulation of receptor degradation
Parent terms: is a positive regulation of catabolic process; is a positive regulation of macromolecule metabolic process; is a regulation of receptor catabolic process
Regulates: positively regulates receptor catabolic process
Child terms with annotated genes: positive regulation of low-density lipoprotein particle receptor catabolic process (1)
